Dopamine neuron, Nerve
Mus musculus, CellMarker 2.0

Papers: An atlas of transcriptionally defined cell populations in the rat ventral tegmental area. Cell reports 2022 (PMID 35385745)
Tissue: Nerve
Condition: normal

Marker genes (4):
- Ddc (dopa decarboxylase): experiment (PMID 35385745)
- Slc18a2 (solute carrier family 18 (vesicular monoamine), member 2): experiment (PMID 35385745)
- Slc6a3 (solute carrier family 6 (neurotransmitter transporter, dopamine), member 3): experiment (PMID 35385745)
- Th (tyrosine hydroxylase): experiment (PMID 35385745)
